Organism: Rattus norvegicus
Source: Gene Ontology annotations
Aspect: molecular function
Evidence codes: IBA biological aspect of ancestor; IEA electronic annotation; ISO sequence orthology; ISS sequence or structural similarity

Genes annotated directly (13):
- Setd7 (SET domain containing 7, histone lysine methyltransferase): enables, IEA; IBA; ISO
- Prdm9 (PR/SET domain 9): enables, ISS; IEA; ISO
- Antkmt (adenine nucleotide translocase lysine methyltransferase): enables, IEA; IBA; ISO
- Ash1l (ASH1 like histone lysine methyltransferase): enables, IEA
- Setmar (SET and mariner transposase domain methyltransferase): enables, IEA
- Setd6 (SET domain containing 6, protein lysine methyltransferase): enables, IEA; ISS; IBA; ISO
- Etfbkmt (electron transfer flavoprotein subunit beta lysine methyltransferase): enables, ISS; IBA; IEA; ISO
- Atpsckmt: enables, IEA; ISS; IBA; ISO
- Eef1akmt1 (EEF1A lysine methyltransferase 1): enables, IEA; IBA; ISO
- Kmt5a (lysine methyltransferase 5A): enables, ISO
- Smyd2 (SET and MYND domain containing 2): enables, IEA; ISS; ISO
- Eef2kmt (eukaryotic elongation factor 2 lysine methyltransferase): enables, IBA; ISO
- Setd3 (SET domain containing 3, actin N3(tau)-histidine methyltransferase): enables, IBA

Genes annotated directly: enables, IEA; ISO (12):
Ehmt2, Smyd4, Ezh1, Eef1akmt2, Setd2, Vcpkmt, Smyd5, Setd4, Ehmt1, Mettl22, Ezh2, Mettl21c

Genes annotated directly: enables, IBA; IEA; ISO (4):
Eef1akmt3, Mettl21a, Mettl13, Eef1akmt4

Shown not to apply (1):
- Setd3 : enables, ISO

Further genes annotated to more specific terms (34):
Suv39h2, Jarid2, Kmt2a, Wdr5, Kmt2b, Tp53bp1, Setd1a, Nsd2, Kmt2d, LOC120093163, Setd1b, Smyd1, Kmt5c, Kmt5al1, Smyd3, Kmt5b, Suv39h1, Nsd1, Prdm16, Setdb2, Kmt2c, ENSRNOG00000063631, Setd5, Camkmt, LOC120093070,
Hemk2, Mecom, Setdb1, Prdm2, Dot1l, Prdm6, Setbp1, Prdm8, Nsd3

GO term: protein-lysine N-methyltransferase activity
Catalysis of the transfer of a methyl group from S-adenosyl-L-methionine to the epsilon-amino group of a lysine residue in a protein substrate.
Identifier: GO:0016279
Synonyms: protein (lysine) methyltransferase activity; protein lysine methylase activity
Parent terms: is a protein methyltransferase activity; is a lysine N-methyltransferase activity
Child terms with annotated genes: calmodulin-lysine N-methyltransferase activity (1); histone H3K79 methyltransferase activity (1); histone H4K20 methyltransferase activity (10); histone H3K4 methyltransferase activity (18); histone H3K9 methyltransferase activity (16); histone H3K36 methyltransferase activity (12); histone H3K27 methyltransferase activity (6); histone H3K56 methyltransferase activity (1); histone H4K12 methyltransferase activity (1)
